mitochondrial inner membrane protein insertion complex
Homo sapiens, Harmonizome dataset COMPARTMENTS Text-mining Protein Localization Evidence Scores

A multi-subunit complex embedded in the mitochondrial inner membrane that mediates insertion of carrier proteins into the inner membrane. (Gene Ontology, GO_0042721)

Set type: cellular component
Association: protein-cellular component associations from automated text-mining of biomedical literature
Measurement: association by text-mining

Genes (13):
TIMM22, TIMM10, TIMM23, TIMM9, TIMM17A, TIMM50, SRRM2, SDHC, MPV17, CD74, SDHD, TOMM40, DHFR
